Curated gene-disease associations, DisGeNET
Organism: Homo sapiens

Singleton Merten syndrome: IFIH1, DDX58
Sinoatrial Block: LMNA
Sinonasal undifferentiated carcinoma: PAX3, MAML3
Sinus Tachycardia: CYP1A1, GCG
Sinus Thrombosis, Intracranial: F2, MTHFR
Sinus histiocytosis: SLC29A3
Sitosterolemia: ABCG8, ABCG5
Sjogren-Larsson Syndrome: ALDH3A2
Skeletal Defects, Genital Hypoplasia, And Mental Retardation: ZBTB16
Skeletal dysplasia: THRA, SLC10A7, PISD
Skin Diseases, Vascular: F2
Skin Fragility-Woolly Hair Syndrome: DSP
Skin Mastocytoma: KIT
Skin peeling/scaling (newborn): EDA
Skin-Hair-Eye Pigmentation, Variation In, 11: TYRP1
Skin-Hair-Eye Pigmentation, Variation In, 4: SLC24A5
Sleep Apnea Syndromes: P4HTM, BCHE
Sleep Apnea, Mixed Central and Obstructive: BCHE
Sleep Apnea, Obstructive: EDNRA
Sleep Deprivation: PTGS1
Sleep Disorders, Extrinsic: RAI1
Sleep Fragmentation: PTGS1
Sleep-Disordered Breathing: BCHE
Slow-Flow Phenomenon: CDH5, CTNNB1, JUP
Slowed Nerve Conduction Velocity, Autosomal Dominant: ARHGEF10
Smad4-Related Juvenile Polyposis: BMPR1A, SMAD4
Small Fiber Neuropathy: SCN10A
Small Intestinal Neuroendocrine Neoplasm: CDKN1B
Small cell carcinoma of ovary: SMARCA4
Smith-Lemli-Opitz Syndrome: DHCR7
Smith-Lemli-Opitz Syndrome, Type I: DHCR7
Smith-Lemli-Opitz Syndrome, Type II: DHCR7
Smoldering Systemic Mastocytosis: KIT
Smooth Muscle Tumor: NDRG1
Sneddon Syndrome: ADA2
Sneezing: TRPV1, TRPA1
Snowflake vitreoretinal degeneration: KCNJ13
Social Anhedonia: ARRB1, CRMP1
Social Communication Disorder: GABRA5
Soft Tissue Neoplasms: CSF3, BCL2, TNF
